# induced systemic resistance

Organism: Arabidopsis thaliana
Source: Gene Ontology annotations
Aspect: biological process
Evidence codes: IBA biological aspect of ancestor; IEP expression pattern; IMP mutant phenotype

A response to non-pathogenic bacteria that confers broad spectrum systemic resistance to disease that does not depend upon salicylic acid signaling.

Genes annotated directly (20):
- AZI1 (azelaic acid induced 1): acts upstream of or within, IMP PMID:26203923 | involved in, IEP PMID:22375709; IBA
- CYP71A12 (cytochrome P450 family 71 polypeptide): acts upstream of or within, IMP PMID:23073694 | involved in, IBA
- CYP71A13 (cytochrome P450 family 71 polypeptide): acts upstream of or within, IMP PMID:23073694 | involved in, IBA
- CYP79B2 (cytochrome P450, family 79, subfamily B, polypeptide 2): acts upstream of or within, IMP PMID:23073694 | involved in, IBA
- CYP79B3 (cytochrome P450, family 79, subfamily B, polypeptide 3): acts upstream of or within, IMP PMID:23073694 | involved in, IBA
- CYP81F2 (cytochrome P450, family 81, subfamily F, polypeptide 2): acts upstream of or within, IMP PMID:23073694
- CYP83B1 (cytochrome P450, family 83, subfamily B, polypeptide 1): acts upstream of or within, IEP PMID:20081042
- EARLI1 (Bifunctional inhibitor/lipid-transfer protein/seed storage 2S albumin superfamily protein): acts upstream of or within, IMP PMID:26203923 | involved in, IBA
- EMB3142 (nuclear pore complex protein (DUF3414)): acts upstream of or within, IMP PMID:12060223
- ILA (ILITYHIA): involved in, IMP PMID:20360018
- MYB28 (myb domain protein 28): acts upstream of or within, IMP PMID:23073694
- MYB29 (myb domain protein 29): acts upstream of or within, IMP PMID:23073694
- MYB51 (myb domain protein 51): acts upstream of or within, IMP PMID:23073694
- NPR1 (regulatory protein (NPR1)): acts upstream of or within, IMP PMID:23073694
- OCP3 (overexpressor of cationic peroxidase 3): involved in, IMP PMID:20836879
- PEN2: acts upstream of or within, IMP PMID:23073694
- SBT3.3 (Subtilase family protein): involved in, IMP PMID:23818851
- TLP1: acts upstream of or within, IMP PMID:15988566
- WRKY11 (WRKY DNA-binding protein 11): involved in, IMP PMID:26433201
- WRKY70 (WRKY DNA-binding protein 70): involved in, IMP PMID:26433201

Genes annotated directly: involved in, IBA (11):
- AT4G12490 (Bifunctional inhibitor/lipid-transfer protein/seed storage 2S albumin superfamily protein)
- AT4G12500 (Bifunctional inhibitor/lipid-transfer protein/seed storage 2S albumin superfamily protein)
- AT4G12510 (Bifunctional inhibitor/lipid-transfer protein/seed storage 2S albumin superfamily protein)
- AT4G12520 (Bifunctional inhibitor/lipid-transfer protein/seed storage 2S albumin superfamily protein)
- AT4G22460 (Bifunctional inhibitor/lipid-transfer protein/seed storage 2S albumin superfamily protein)
- CYP71A14 (cytochrome P450, family 71, subfamily A, polypeptide 14)
- CYP71A15 (cytochrome P450, family 71, subfamily A, polypeptide 15)
- CYP71A16 (cytochrome P450, family 71, subfamily A, polypeptide 16)
- CYP71A18 (cytochrome P450, family 71, subfamily A, polypeptide 18)
- CYP71A19 (cytochrome P450, family 71, subfamily A, polypeptide 19)
- CYP71A20 (cytochrome P450, family 71, subfamily A, polypeptide 20)

Shown not to apply (2):
- RLP51 (receptor like protein 51): involved in, IMP PMID:18434605
- TLP1 : involved in, IMP PMID:15988566

Further genes annotated to more specific terms (18):
- AOC1 (allene oxide cyclase 1)
- AOC2 (allene oxide cyclase 2)
- AOC3 (allene oxide cyclase 3)
- AOC4 (allene oxide cyclase 4)
- BGLU42 (beta glucosidase 42)
- BOP1 (Ankyrin repeat family protein / BTB/POZ domain-containing protein)
- BOP2 (Ankyrin repeat family protein / BTB/POZ domain-containing protein)
- ERF-1 (ethylene responsive element binding factor 1)
- ERF2 (ethylene responsive element binding factor 2)
- ERF4 (ethylene responsive element binding factor 4)
- ERF8 (ethylene response factor 8)
- GLIP1 (GDSL lipase 1)
- GLR3.3 (glutamate receptor 3.3)
- GLR3.6 (glutamate receptor 3.6)
- JAR1 (Auxin-responsive GH3 family protein)
- MKK3 (mitogen-activated protein kinase kinase 3)
- MPK6 (MAP kinase 6)
- MYB72 (myb domain protein 72)

Identifier: GO:0009682
Parent terms: is a defense response to bacterium; is a innate immune response
Child terms with annotated genes: induced systemic resistance, jasmonic acid mediated signaling pathway (16); induced systemic resistance, ethylene mediated signaling pathway (4)
